Transcription factor: RFX7 (regulatory factor X7)
Species: Homo sapiens
Database: ChEA3 tissue library, muscle
Content: genes co-expressed with the factor in samples of this tissue

Co-expressed genes (300):
UBN2, BRD10, MED13, HELZ, CEP350, PYGO1, USF3, ZNF507, AKAP9, MED13L, TUT4, SETD2, ATF7IP, CNOT4, RC3H1, ATG2B, TMEM131, KMT2C, MARCHF6, CLASP1, SPPL2A, PCM1, ASH1L, DDI2, BICRAL,
ROCK2, NHLRC2, SOX6, USP24, WDR7, RIF1, RALGAPA1, ABCA5, ELK4, ZC3H6, RORA, SMAD4, ATP8A2P2, VPS13A, HOOK3, TNKS2, TDRD3, APC, DMD, ICE1, RP11-213G2.3, BLTP1, N4BP2L2, EMSY, MBNL1,
KIF1B, ASXL2, FOXJ3, IKZF2, PRDM2, AFF1, KANSL1L, CEP85L, ZNF782, EPC1, GPATCH2L, TCP11L2, LATS1, MRTFB, ZBTB20, ZNF721, LNPEP, GCFC2, SP4, MSL2, HECTD1, NAA25, ELF2, ZNF33A, PRKAA2,
TNKS, CTD-2540L5.9, TATDN2P3, ZNF236, DYRK1A, OTUD4, CMYA5, CXCR6, ZNF577, GOLGA4, PIAS2, INO80D, USP34, SOS1, FILIP1L, DICER1, CHD9, RFX3, UBR2, FBXW7, SNRPGP4, CH17-472G23.4, TAS2R18P, ARID1B, UBR3,
ANKRD12, ZBTB44, MAP4K3, TP63, YTHDC2, USP25, SNX27, ZNF780B, NAA16, HIPK3, NEB, LCOR, BPTF, PTPN4, PTPRQ, MFSD1P1, USP47, SNX13, ATXN7, FHIP1A, NCOR1, PHC3, ZNF398, TMEM14EP, PCDHGB8P,
ANO6, NIPBL, BRWD1, TEAD1, KANSL1, SETBP1, USO1, VPS13D, KAT6B, ATOSA, DENND2C, GREB1L, USP54, ADAM20, TAS2R30, UBE3A, PPM1A, SENP6, ZNF652, SYNRG, NEK10, FBXL4, DIAPH2, TOGARAM1, UACA,
PCDHGB9P, LNPK, CSPP1, HIVEP2, CACUL1, ZNF407, GIGYF2, HSPBAP1, VPS13C, MYO9A, RAB11FIP1P1, EGF, DNAJC16, VWA8, KLHL24, RICTOR, KIAA1217, RP11-18B3.2, RBM41, PTPN14, QKI, VEZT, ATXN1, ANKAR, SCAF11,
ATP8A1, PDE7A, PLEKHM3, ZNF248, KAT6A, PHF3, RMND5A, ZNF510, SAR1B, ITGAD, LRRC37A2, CLK4, FNIP1, TSPYL6, SCAF8, FEM1C, LIFR, TTC21B, FOXN3, MORC3, TTN, COL4A3, ZNF91, RTTN, AKAP6,
ICE2, ESR1, NR1D2, SSH2, HECTD4, CLASP2, BAZ2B, HERC1, PCMTD1, DPP8, NR2C2, MBD5, CLIP1, SOS2, TTBK2, ZNF573, RALGAPA2, TNRC6B, MAP3K2, ANO5, KIAA0232, DYRK2, KMT2A, SEC24B, BCLAF3,
KPNA4, MTR, AC107081.1, MTPAP, TPP2, AC013461.1, REV1, SLC7A2, MIGA1, ARID2, ZNF776, RPS6KA3, SLC16A10, PRDM10, SIX4, ZFX, CPLANE1, ZNF280D, ZNF594, B3GALNT2, GS1-115G20.2, BRAF, USP13, CACNA2D1, LIMCH1,
DPH6, ARIH1, ATAD2B, CARF, MTMR10, TNRC6A, MBNL2, RB1CC1, HIPK1, CCSER2, RAB21, SALL4P7, RP3-509L4.3, NFIA, RP11-1023L17.1, QRSL1P3, EEA1, RPL18P10, FGD4, SPDYE16, LRP6, ZFHX4, MYPN, SIM1, PPP1R3A,
TRIP11, KRIT1, KCNJ2, RP11-18B3.3, LARP4B, PDE4D, PCNX1, BEST3, CDKAL1, MDN1, UNC13B, ITIH6, RP11-274B21.1, C6orf163, PSME4, GSK3B, VPS8, ZBED6, POU2F1, JAK2, PCDHGA8, NR3C2, FRY, SPG11, PPM1L
